negative regulation of response to food
Caenorhabditis elegans, Gene Ontology annotations

Any process that stops, prevents, or reduces the frequency, rate or extent of a response to a food stimulus.

Identifier: GO:0032096
Synonyms: down regulation of response to food; down-regulation of response to food; downregulation of response to food
Parent terms: is a regulation of response to food; is a negative regulation of response to nutrient levels
Regulates: negatively regulates response to food
Aspect: biological process
Evidence codes: IMP mutant phenotype

Genes annotated directly (1):
- sra-13 (Serpentine receptor class alpha-13): involved in, IMP PMID:12736202
